# Coloboma of choroid and retina

Organism: Homo sapiens
Source: Orphanet rare diseases and associated genes

Coloboma of choroid and retina is a rare, genetic developmental defect during embryogenesis characterized by the partial absence of retinal pigment epithelium and choroid, most frequently located in the inferonasal quadrant. Patients usually present reduced vision and have an increased risk for retinal detachment. Other ocular anomalies (e.g. coloboma of iris, microcornea, nystagmus, strabismus, microphthalmos) are usually associated, however it may also be isolated.

Associated genes (5):
- ABCB6 (ATP binding cassette subfamily B member 6 (LAN blood group)): disease-causing germline mutation(s), PMID:22226084
- ACTG1 (actin gamma 1): disease-causing germline mutation(s), PMID:28493397
- FZD5 (frizzled class receptor 5): disease-causing germline mutation(s) (gain of function), PMID:26908622
- PAX6 (paired box 6): disease-causing germline mutation(s), PMID:12721955 PMID:16604056
- SALL2 (spalt like transcription factor 2): disease-causing germline mutation(s) (loss of function), PMID:24412933

Identifier: ORPHA:98942
Parent terms: is a Developmental defect of the eye; is a Rare genetic isolated non-progressive predominantly chorioretinal disorder; is a Genetic developmental defect of the eye; is a Rare isolated non-progressive predominantly chorioretinal disorder
